Organism: Mus musculus
Source: Gene Ontology annotations
Aspect: biological process
Evidence codes: IBA biological aspect of ancestor; IDA direct assay; IEA electronic annotation; IGI genetic interaction; IMP mutant phenotype

Genes annotated directly (7):
- Alkal2 (ALK and LTK ligand 2): acts upstream of or within, IMP PMID:35412887
- Arhgap35 (Rho GTPase activating protein 35): involved in, IMP PMID:11283609
- Epha4 (Eph receptor A4): involved in, IDA (occurs in cochlear ganglion) PMID:12761826
- Plxna1 (plexin A1): acts upstream of or within, IMP (occurs in retina) PMID:21835343 | involved in, IBA; IEA
- Plxna3 (plexin A3): acts upstream of or within, IMP (occurs in retina) PMID:21835343
- Sema5a (sema domain, seven thrombospondin repeats (type 1 and type 1-like), transmembrane domain (TM) and short cytoplasmic domain, (semaphorin) 5A): acts upstream of or within, IGI with Sema5b (occurs in retina) PMID:21835343
- Sema5b (sema domain, seven thrombospondin repeats (type 1 and type 1-like), transmembrane domain (TM) and short cytoplasmic domain, (semaphorin) 5B): acts upstream of or within, IGI with Sema5a (occurs in retina) PMID:21835343; IMP (occurs in retina) PMID:21835343

Further genes annotated to more specific terms (250):
Gli3, Dscam, Ryk, Lhx1, Efnb1, Pou4f3, Cntn1, Hoxa1, Nrp2, Edn3, Erbb2, Cntn6, Sema4d, Vasp, Lhx3, Gfra3, Unc5a, Nrcam, Ptprm, Adam17, Csf1r, Mir200c, Ngfr, Bmp7, Lgi1,
Vangl2, Rpl24, Ephb6, Cxcr4, Scn1b, Or10a4, Ulk1, Etv4, Mypn, Efna3, Lmtk2, Klf7, Nr4a3, Lama3, Dvl1, Arx, Ntf3, Lmx1a, Diaph2, Tenm2, Lamc1, Crppa, Flrt2, Rtn4r, Robo2,
Epha3, Lhx4, Egr2, Sema3a, Dcc, Robo1, Tubb3, Emb, Slit2, Chn1, Etv1, Bcl11b, Zic2, Ttc8, Ephb1, Sema7a, Cdk5r1, Ext1, Cyfip1, Nexn, Wnt7b, Kif5c, Sema3e, Nkx2-1, Rac3,
Matn2, Mapk8ip3, Nog, Gap43, Apbb2, Nfasc, Gas1, B4gat1, Pgrmc1, Isl2, Sema3g, Alcam, Ark2c, Epha5, Cdh4, Kalrn, Gli2, Or8a1b, Drgx, App, Trio, Shh, Ptprj, Ntn4, Lama1,
Boc, Sema6b, Ephb3, Efna4, Gbx1, Ntn1, Sema3f, Mir200b, Vax1, Lamb2, Rtn4rl1, Enah, Bdnf, Dag1, Dscaml1, Vegfa, Tenm1, Hoxa2, Gdf7, Lamc3, Mycbp2, Cyfip2, Slit1, Flot1, Sema4g,
Neo1, Sema4a, Wnt3, Sema6d, Hmcn2, Ntn3, Lamb1, Ndp, Mir376a, Sema4c, Dpysl5, Artn, Epha7, Palld, Ncam1, Apbb1, Reln, Evl, Smad4, Smo, Sema3d, Sema6c, Diaph1, Nfib, Unc5c,
Foxp1, Mir9-3, Lama2, Lhx9, Runx3, Efna2, Ptch1, Bmpr1b, Ric1, Ppp1r8, Prtg, Cntn5, Wnt3a, Plxna4, Efna5, Rac1, Chl1, Mir9-1, Epha10, Tenm3, Bsg, Evx1, Mir9-2, Mnx1, Draxin,
Lgr4, Sema6a, Gdnf, Otx2, Unc5d, Efnb2, Neurog2, Usp33, Tgfb2, Lmo4, Epha6, Ank3, Ephb2, Wnt5a, Cxcl12, Notch3, Dlx5, Isl1, Cdk5r2, Megf9, Nptn, Fzd3, Pla2g10, Edn1, Lamc2,
Pcdhac2, Fgf8, Flrt3, Sema4b, L1cam, Robo3, Ulk2, Myh10, Nell2, Ntrk1, Atoh1, Nectin1, Gbx2, Notch1, Ece1, Ntn5, Unc5b, Efnb3, Nrp1, Epha8, Igfals, Lrp1, Sema3c, Sema4f, Celsr3,
Lamb3, Ptpro, Mef2c, Foxg1, Lama5, Ablim1, Pou4f2, Efna1, Fezf1, Tenm4, Lrp2, Myot, B3gnt2, Mir200a, Cntn2, Sema3b, Cdk5, Ednra, Gata3, Foxd1, Slit3, Arhgef25, Ptprh, Lhx2, Pax6

GO term: neuron projection guidance
The process in which the migration of a neuron projection is directed to a specific target site in response to a combination of attractive and repulsive cues.
Identifier: GO:0097485
Synonyms: neuron process guidance; neuron protrusion guidance; neuronal cell projection guidance
Parent terms: is a neuron projection development; part of neuron projection morphogenesis
Child terms with annotated genes: axon guidance (255); sympathetic neuron projection guidance (4)
